developmental and epileptic encephalopathy 73
Rattus norvegicus, Rat Genome Database disease ontology annotations

A developmental and epileptic encephalopathy characterized by onset in the months of life of refractory seizures, profound developmental delay, failure to thrive, hypotonia, and are unable to walk, speak, or feed properly that has material basis in heterozygous mutation in the RNF13 gene on chromosome 3q25.1.

Identifier: DOID:0112209
Synonyms: DEE73; early infantile epileptic encephalopathy 73; EIEE73; RNF13-related condition
Parent terms: is a early infantile epileptic encephalopathy; is a autosomal dominant disease; is a developmental and epileptic encephalopathy
Evidence codes: ISO sequence orthology

Genes annotated directly (1):
- Rnf13 (ring finger protein 13): ISO from OMIM; ISO from ClinVar PMID:25741868
